ZNF253 (zinc finger protein 253)
Homo sapiens, ChEA3 tissue library, ovary

Content: genes co-expressed with the factor in samples of this tissue

Co-expressed genes (300):
ZNF708, ZNF626, ZNF93, THUMPD1, ZNF737, ZNF100, ZNF681, NAPB, UBTFL8, RP11-1110J8.1, ZNF254, MTCO1P46, KLHL24, CLN5, ZNF493, NEK11, SLC37A3, TMCC1P1, AQP4, ZNF148, XXBAC-B33L19.15, TMEM168, NDST3, LRRC37A7P, ZBTB41,
RP11-747H7.1, ZNF14, ZNF506, GTPBP10, FBXL13, ZNF610, ANKRD45, ZNF322, ZNF829, ZNF417, ZNF43, TMCO2, KLF12, RP11-162A12.3, ADAM3B, RPS2P45, ZNF91, CTC-344H19.6, AC124944.4, RP11-511I11.2, RP11-473P24.2, CCDC66, OR2A3P, IFT70B, ZIK1,
PSMC1P7, RELCH, N4BP2L1, ACTG1P17, RPS12P27, ZNF623, RP11-484L7.2, PHC3, ALG10B, PEX1, DUSP19, OR11I1P, WIZP1, HMGN2P28, HSPD1P5, CFAP92, RP11-32B5.2, CD46P1, SHMT1P1, PCMTD2, THADA, RP11-93H10.1, CEACAMP4, RP11-48L13.1, STK33,
BPIFB9P, VPS35P1, HNRNPA1P5, NUCLEOLINP2, RP11-602M11.4, HTR1DP1, BRCC3P1, STK38L, VDAC1P4, SLC5A11, ZSCAN30, CRIPTO3, PRAMEF32P, RP11-344P13.3, TGIF1P1, SLC30A7, MS4A15, CCNJP1, GLULP5, RP11-335E14.1, RP4-734P14.4, CDNF, KIDINS220, ZNF678, AC003989.4,
TRIM38, SIGLEC6, OR13A1, SCN7A, RP11-700P18.2, RP11-6L6.2, MAGEB6, MICD, FUT5, ZBTB10, RP11-809H16.3, FAM217A, ZNF808, GLRX5, SFT2D2, REXO1L3P, ASS1P10, OPHN1, HBP1, RP11-615I2.3, NSUN3, ZNF66, CARF, TOGARAM1, ZNF208,
RP11-207F8.1, SCAF11, PCMTD1, TRBV7-7, ZNF99, AC004076.7, RPS2P4, RPL14P5, SPDYE12, PRSS37, ZNF107, FABP7, C17orf78, SLC30A6, PLCG2, REST, TMEM106B, KRT18P29, PATJ, OR1S1, CPT2, ZNF627, ATF7IP, ZNF738, ZNF397,
RBMXL2, AHR, RPL7P40, TIA1, RP3-355L5.3, OR5H8, IFT172, RSU1P2, ZKSCAN3, CFAP161, TMEM67, SKIL, KANSL1L, AC005086.1, CTC-448F2.6, KRIT1, AGO3, ZNF525, RGS17P1, ZNF252P, SLC16A10, MTCYBP22, GOLGA8Q, CTD-2331H12.5, CCDC169,
ZNF518A, ING4, CCDC158, ZBTB44, QTMAN, R3HDML, ZNF268, TCP10L2, SPINT3, NAALADL2, ZDHHC4P1, FRG2KP, STPG4, KLHL34, SPTLC3, ZNF430, RP5-882O7.4, SCAI, NPM1P11, GAPDHP52, ZNF727, PIWIL2, RO60, SOS1, PHB1P4,
ZNF440, LZTFL1, RP11-540B6.2, DCUN1D1, RPL21P41, PPP4R3B, PRR15, AC003080.4, WHAMM, NIPBL, ZNF730, MBOAT1, ZNF33A, RPRD1B, REXO1L10P, DSG3, CREB1, USF3, EXOC4, AKAP9, KCTD16, ERBB4, PDZD9, RFX3, MRPL42,
RP11-705C15.2, GYG1P1, CELF4, PPP1R9A, PPIL6, KLRC4, OR13I1P, CEPT1, ZNF136, ART4, RP11-286H14.4, RBBP4, RICTOR, ZNF292, ABRAXAS1, L2HGDH, PHIP, ATL2, NRSN1, YIPF4, ZMYM2, PCDHA4, SENP7, ADD3, ADAMTSL3,
ZNF680, RSBN1, UGT1A11P, STAG2, ZNF800, SYPL1, C21orf91, SACK1A, ZNF124, ZNF441, RCN2, XRCC2, ZNF766, PLXDC2, VCPIP1, ZNF564, AC159540.14, ZNF117, MPP7, SH3YL1, MDM4, MTERF1, ZNF396, APLF, AC069063.2,
ADGRA3, MTRFR, ZNF426, ZNF350, PUS7L, PBRM1, RASSF9, PCNP, PEX13, GRPR, PRKAG3, FNIP1, C2orf15, ELF2, INCA1, FEM1AP2, RNASE3, KCTD12, CTD-2544L4.1, KRT18P62, GALNT3, ZNF770, ZNF701, PPM1A, SPAST
